Organism: Bos taurus
Source: Gene Ontology annotations
Aspect: cellular component
Evidence codes: IBA biological aspect of ancestor; IEA electronic annotation

Genes annotated directly (4):
- TET3 (tet methylcytosine dioxygenase 3): located in, IEA
- CCNA2 (cyclin A2): located in, IEA
- STPG4 (sperm-tail PG-rich repeat containing 4): is active in, IBA | located in, IEA
- RIF1 (replication timing regulatory factor 1): located in, IEA

GO term: male pronucleus
The pronucleus originating from the spermatozoa that was involved in fertilization.
Identifier: GO:0001940
Parent terms: is a pronucleus
